identical protein binding (part 2 of 2)
Mus musculus, Gene Ontology annotations

Binding to an identical protein or proteins.

Identifier: GO:0042802
Synonyms: isoform-specific homophilic binding
Parent terms: is a protein binding
Child terms with annotated genes: protein homodimerization activity (823)
Aspect: molecular function
Further genes annotated only to more specific terms: 464
Evidence codes: EXP inferred from experiment; IBA biological aspect of ancestor; IDA direct assay; IEA electronic annotation; IMP mutant phenotype; IPI physical interaction; ISO sequence orthology; ISS sequence or structural similarity; TAS traceable author statement

Genes annotated directly, continued:
- Sbf2: enables, IPI with Sbf2 (has input Sbf2) PMID:16399794
- Scyl3: enables, IPI with Scyl3 (has input Scyl3) PMID:29437892
- Sema6a (sema domain, transmembrane domain (TM), and cytoplasmic domain, (semaphorin) 6A): enables, IPI with Sema6a PMID:20877282; IPI with Sema6a PMID:20881961
- Septin2: enables, TAS PMID:16371649; ISO
- Sftpd: enables, IPI with Sftpd PMID:19007302; ISO
- Sh3gl2: enables, IPI with Sh3gl2 PMID:18940612; ISO; IEA
- Shc1: enables, IPI with Shc1 PMID:18413607
- Slamf1: enables, IDA PMID:25799045; IEA; ISO
- Slamf8: enables, IDA PMID:25799045
- Slc1a1: enables, IPI with Slc1a1 (has input Slc1a1) PMID:15009636; ISO
- Slc26a9: enables, IPI with Slc26a9 PMID:31339488
- Slc27a1: enables, IPI with Slc27a1 (has input Slc27a1) PMID:12566451
- Slc39a4: enables, IDA PMID:30593504; IEA; ISO
- Slc40a1 (solute carrier family 40 (iron-regulated transporter), member 1): enables, IPI with Slc40a1 PMID:19234114
- Smad1: enables, IPI with Smad1 (has input Smad1) PMID:21724602; IEA; ISO
- Smad2: enables, IPI with Smad2 (has input Smad2) PMID:21724602; IEA; ISO
- Smad3: enables, IPI with Smad3 (has input Smad3) PMID:21724602; IEA; ISO
- Smad4: enables, IPI with Smad4 (has input Smad4) PMID:21724602; IEA; ISO
- Smpd3: enables, IPI with Smpd3 (has input Smpd3) PMID:25287744
- Snca: enables, IDA PMID:10978144; ISO
- Sohlh1: enables, IPI with Sohlh1 (has input Sohlh1) PMID:22056784
- Sohlh2: enables, IPI with Sohlh2 (has input Sohlh2) PMID:22056784
- Spag9: enables, IPI with Spag9 (has input Spag9) PMID:15767678
- Spata24: enables, IPI with Spata24 (occurs in male germ cell; has input Spata24) PMID:18418073
- Sptbn5: enables, IEA; ISO PMID:23704327
- Sqstm1: enables, IDA PMID:21220506; ISO; IEA
- Srr: enables, IPI with Srr (has input Srr) PMID:12021263; IEA; ISO
- Ssna1: enables, IPI with Ssna1 (has input Ssna1) PMID:11591653; IEA; ISO
- Stat3: enables, IPI with Stat3 PMID:17463090; IPI with Stat3 PMID:23434585; ISO
- Stim1: enables, IPI with Stim1 PMID:20037597; ISO
- Stom: enables, IPI with Stom PMID:22850675; ISS; IEA; ISO
- Suds3: enables, IPI with Suds3 PMID:11909966; IPI with Suds3 (has input Suds3) PMID:15489224
- Sumf1: enables, IPI with Sumf1 (has input Sumf1) PMID:15962010; IEA; ISO
- Sumf2: enables, IPI with Sumf2 (has input Sumf2) PMID:15962010; IEA; ISO
- Sun2: enables, IPI with Sun2 PMID:26688217; IEA; ISO
- Syn1: enables, IPI with Syn1 (has input Syn1) PMID:15071120
- Syn2: enables, IPI with Syn2 (has input Syn2) PMID:15071120
- Syne1 (spectrin repeat containing, nuclear envelope 1): enables, IPI with Syne1 PMID:22518138; IEA; ISO
- Syp: enables, IPI with Syp (has input Syp) PMID:18706977; ISO
- Syt10: enables, IPI with Syt10 PMID:10531343
- Syt11: enables, IPI with Syt11 PMID:22960622
- Syt14 (synaptotagmin XIV): enables, IPI with Syt14 (has input Syt14) PMID:12801916; IEA
- Syt16: enables, IPI with Syt16 (has input Syt16) PMID:12801916; IEA
- Syt3: enables, IPI with Syt3 PMID:10531343
- Syt6: enables, IPI with Syt6 PMID:10531343
- Syt9: enables, IPI with Syt9 PMID:10531343
- Taldo1 (transaldolase 1): enables, IDA PMID:27703206
- Tbk1: enables, IPI with Tbk1 PMID:22728658; IPI with Tbk1 PMID:23746807; ISO
- Tcf3: enables, IPI with Tcf3 (has input Tcf3) PMID:14757642
- Tcf4: enables, IMP PMID:20231428; IEA; ISO
- Tdh: enables, IDA PMID:26492815
- Tenm1: enables, IPI with Tenm1 (has input Tenm1) PMID:12000766
- Tenm2: enables, IPI with PR:Q9WTS5 (has input PR:Q9WTS5) PMID:12000766
- Tenm3: enables, IPI with PR:Q9WTS6 (has input PR:Q9WTS6) PMID:12000766; IPI with PR:Q9WTS6 (has input PR:Q9WTS6) PMID:29414938
- Tenm4: enables, IPI with Tenm4 (has input Tenm4) PMID:12000766
- Tfap2e: enables, IPI with Tfap2e (has input Tfap2e) PMID:14572467
- Tfg: enables, IPI with PR:Q9D828 (has input PR:Q9D828) PMID:11591653; IEA; ISO
- Tg: enables, IDA PMID:19276074; ISO; IEA
- Thrsp: enables, IPI with Thrsp PMID:20952656; IEA; ISO
- Timeless: enables, IPI with Timeless (has input Timeless) PMID:12875843
- Tirap: enables, IPI with Tirap PMID:11544529; ISO
- Tlr13: enables, IPI with Tlr13 (has input Tlr13) PMID:21131352; IPI with Tlr13 PMID:26323037
- Tmcc3: enables, IEA; ISO PMID:27697108
- Tmem190: enables, IDA PMID:21273369
- Tmem38a: enables, IPI with Tmem38a (has input Tmem38a) PMID:17611541; IEA
- Tmem43: enables, IPI with Tmem43 PMID:18230648; IEA; ISO
- Tmpo: enables, IPI with Tmpo PMID:17562312
- Tnfrsf9: enables, IPI with Tnfrsf9 (has input Tnfrsf9) PMID:18640726
- Tnfsf11: enables, IPI with Tnfsf11 (has input Tnfsf11) PMID:11859102
- Tnfsf18: enables, IPI with Tnfsf18 PMID:18178614; IPI with Tnfsf18 PMID:18182486; IEA; ISO
- Tnn: enables, IDA PMID:14709716
- Tor1a: enables, IPI with Tor1a (occurs in liver; has input Tor1a) PMID:20015956; ISS; IEA; ISO; 1 more
- Tor1b: enables, IPI with Tor1b (occurs in liver; has input Tor1b) PMID:20015956; IEA; ISO PMID:20015956
- Tor2a: enables, IPI with Tor2a (occurs in liver; has input Tor2a) PMID:20015956; IEA; ISO PMID:20015956
- Tpd52: enables, IPI with Tpd52 (has input Tpd52) PMID:9484778
- Tprg1l: enables, IPI with Tprg1l (has input Tprg1l) PMID:11591653; IPI with Tprg1l (occurs in hippocampal neuron; occurs in presynapse) PMID:31787876
- Tra2a: enables, IPI with UniProtKB:Q6PFR5 PMID:16249178
- Trex1: enables, IPI with Trex1 (has input Trex1) PMID:17293595
- Trim32: enables, IPI with Trim32 (has input Trim32) PMID:11331580; IEA; ISO
- Trim55: enables, IEA; ISO; ISS PMID:15967462
- Trim66: enables, IPI with PR:Q5SEK5 PMID:15322135
- Trip13: enables, IPI with Trip13 (has input Trip13) PMID:11591653; IEA; ISO
- Trp63: enables, IPI with Trp63 PMID:21335238; IPI with Trp63 PMID:22575646; IEA; ISO
- Trpm8: enables, IPI with Trpm8 (has input Trpm8) PMID:17015441; ISO; IEA
- Trpv1 (transient receptor potential cation channel, subfamily V, member 1): enables, IPI with Trpv1 PMID:20351268; ISO
- Trpv6: enables, IPI with Trpv6 PMID:12574114; ISO
- Tssk4: enables, IMP PMID:23054012
- Ttk: enables, IPI with PR:P35761 (occurs in oocyte; has input PR:P35761) PMID:21558374
- Twist1: enables, IPI with Twist1 (has input Twist1) PMID:16502419
- Tyr: enables, IPI with Tyr (has input Tyr) PMID:9918801; IEA; ISO
- Tyrp1: enables, IPI with Tyrp1 (has input Tyrp1) PMID:9918801
- Ube2g2: enables, IPI with Ube2g2 PMID:17310145; IPI with Ube2g2 PMID:19223579; IPI with Ube2g2 PMID:24366945
- Uhrf1 (ubiquitin-like, containing PHD and RING finger domains, 1): enables, IPI with Uhrf1 PMID:14993289
- Ush1g: enables, IPI with Ush1g (has input Ush1g) PMID:15590703; IEA; ISO
- Ush2a: enables, IPI with Ush2a (has input Ush2a) PMID:25406310
- Usp2: enables, IDA PMID:14686789
- Vasp: enables, IDA PMID:24076653
- Vcp: enables, IPI with Vcp PMID:15740751; IPI with Vcp PMID:18462676; IPI with Vcp PMID:22232657; ISO; 1 more
- Vegfb: enables, IPI with Vegfb (has input Vegfb) PMID:8702615
- Vegfd: enables, IPI with Vegfd (has input Vegfd) PMID:11279005
- Vstm2a: enables, IDA PMID:28052263
- Vwa1: enables, IDA PMID:16407285
- Vwa2: enables, IDA PMID:14506275; IEA; ISO
- Was: enables, IDA PMID:12147689; IEA; ISO
- Washc5: enables, ISO PMID:30061306
- Whrn: enables, IPI with Whrn (has input Whrn) PMID:25406310; IEA; ISO
- Wnt3a: enables, IPI with Wnt3a PMID:31036956
- Yipf6: enables, IDA PMID:22802641
- Zbtb7b: enables, IDA PMID:8702912
- Zkscan17 (zinc finger with KRAB and SCAN domains 17): enables, IPI with Zkscan17 (has input Zkscan17) PMID:20538088; IDA PMID:20538088
- Znrd2: enables, IPI with Znrd2 (has input Znrd2) PMID:11591653

Genes annotated directly: enables, IEA; ISO (727):
Abcb7, Abcd1, Abcd4, Abcg4, Abi3, Acaca, Acacb, Accs, Ace2, Acp3, Actb, Actg1, Actn2, Actn3, Adamts5, Adora2a, Adrb2, Afg2b, Ager, Aggf1, Agxt, Ahcyl1, Aicda, Akirin2, Akt1,
Alas1, Alb, Alcam, Aldh18a1, Aldh4a1, Aldh5a1, Aldob, Alk, Amfr, Ampd1, Angptl7, Anxa2, Anxa4, Apba2, Apcdd1, Apcs, Apeh, Apip, Aplp1, Apoa4, Apobec2, Apoh, Appl1, Appl2, Aqp1,
Aqp3, Aqp5, Arfip2, Arid5a, Arl6ip1, Arrdc1, Asl, Ass1, Atf1, Atf2, Atf3, Atf4, Atf6, Atg101, Atm, Atp6v1c2, Atxn1, AU022252, B2m, Babam1, Bag2, Bbox1, Bche, Bcl2, Bcl2l1,
Bcl2l2, Bcl6, Best1, Bex3, Birc2, Blmh, Bloc1s6, Bltp3a, Bmp1, Boll, Borcs6, Braf, Brap, Brca1, Brca2, Brk1, Btbd1, Btk, Cadm1, Calhm1, Calhm2, Camk2a, Cap2, Cars1, Caskin1,
Casp2, Casp6, Casp8, Castor1, Castor2, Cat, Cavin1, Cbs, Cby1, Ccdc125, Ccdc6, Ccdc66, Ccdc92, Ccl5, Ccnb1ip1, Ccnc, Ccr5, Cd226, Cd2ap, Cd300lb, Cd3d, Cd3e, Cd3g, Cd4, Cd53,
Cd6, Cd69, Cd79a, Cdc42, Cdr2l, Cep104, Cep135, Cep20, Cep57l1, Cercam, Cggbp1, Chaf1a, Chek2, Chl1, Chmp1a, Chmp1b, Cideb, Cisd1, Clk3, Cnr1, Col1a2, Commd1, Coro1b, Cpap, Creb1,
Crebzf, Crkl, Crlf3, Crmp1, Cryab, Cryba4, Cryz, Cryzl1, Csk, Csnk2b, Csrp3, Ctbp1, Cth, Cysrt1, Dab2ip, Dao, Dapk1, Dapk2, Dapk3, Dazap2, Dcp1a, Dcps, Dctd, Dctn2, Dcxr,
Ddit3, Ddx39a, Ddx39b, Decr1, Derl1, Des, Deup1, Dffb, Dgat1, Dgcr8, Dhx8, Dlat, Dmc1, Dnal4, Dnmt3a, Dnpep, Dnph1, Dpp9, Dpy30, Drap1, Drd4, Drg1, Dvl1, Dync1h1, Dynlt3,
E2f7, Ebp, Edc3, Eed, Egfr, Ehd1, Eid2b, Eif2ak2, Eif2b1, Eif3f, Emg1, Emilin3, Eng, Epcip, Epdr1, Epm2aip1, Epor, Eprs1, Erbb2, Erbb3, Ercc4, Erg28, Ern1, Esam, Esd,
Esr1, Esyt1, Ethe1, Exosc8, Ezr, Fabp5, Fadd, Fap, Fbln1, Fbn1, Fbp2, Fbxo28, Fgf2, Fgfrl1, Fhl2, Fhod1, Ficd, Fis1, Fkbp6, Fkbp8, Flad1, Flnb, Fn1, Fos, Foxc2,
Foxj2, Foxo4, Frs3, Fsbp, Fsd1, Fus, Fyn, Gabrb3, Gale, Gars1, Gbp5, Gcc2, Gcg, Gdf5, Gfap, Gfus, Ggps1, Gipc2, Gjb2, Gkap1, Gle1, Gltp, Gmds, Gmeb1, Gmeb2,
Gp1bb, Gpr151, Gpr152, Gpsm2, Gpx4, Grb2, Grb7, Grhl1, Grhl2, Grin3a, Gsto2, Gtpbp2, Hars1, Has2, Has3, Hcn2, Hcn4, Hexim1, Hexim2, Hgd, Hgf, Hint3, Hip1r, Hmg20a, Hmox1,
Hook1, Hook2, Hook3, Hsbp1, Hsd17b14, Hsp90ab1, Hspb8, Htr2a, Htr2c, Htra1, Htra2, Htra3, Htra4, Iah1, Iapp, Idh1, Igf2r, Igfbp6, Ikbke, Ikzf3, Il6st, Ildr1, Inca1, Inhba, Irf5,
Isca2, Itga2b, Itgb3, Itpa, Jak2, Kars1, Katnal1, Kcnk9, Kcnrg, Kctd10, Kctd11, Kctd15, Kctd6, Kdm1a, Kdr, Khdrbs3, Kif24, Kif5b, Kif9, Klhl12, Klhl2, Klhl7, Kmt2a, Lck, Ldlr,
Leprotl1, Litaf, Lonp1, Lrrk1, Ltbr, Ltc4s, Luc7l, Lyar, Lztfl1, M1ap, Mad1l1, Mad2l1, Mafg, Maged1, Malt1, Map3k13, Map3k5, Map3k7, Mapk3, Mapre1, Mapre2, Mapre3, Mat2a, Matr3, Mbip,
Mcidas, Mcm10, Mcm6, Mcoln1, Mcph1, Mdfi, Mdm2, Me1, Mep1b, Mgst3, Micall1, Micu1, Mid1, Mif, Mif4gd, Mis18a, Mitd1, Mkrn3, Mlc1, Mlycd, Mmp9, Mnt, Mon2, Mpc2, Mpzl1,
Mrap2, Mre11a, Mri1, Mrm3, Ms4a1, Msi2, Mtor, Mtpap, Mvp, Myd88, Myom1, Napepld, Nbl1, Ncam2, Ndc80, Necab1, Nectin1, Nectin3, Nectin4, Nfe2l1, Nfil3, Nfkbia, Nherf1, Nif3l1, Nisch,
Nkapd1, Nme1, Nmi, Nmnat1, Nol12, Nol3, Nono, Notch1, Notch3, Npl, Nqo1, Nt5c, Nt5e, Ntrk1, Nucleolin, Nudt14, Nudt5, Nufip1, Nup153, Ofd1, Oga, Oip5, Oplah, Orai1, Oxsr1,
P4ha1, Pacsin2, Pacsin3, Padi3, Padi4, Pafah1b3, Paics, Pak2, Pals1, Park7, Pcna, Pcyt1a, Pdcd6, Pdia3, Peak1, Pef1, Pex11b, Pex14, Pgam2, Pgr, Phb2, Pik3cg, Pip4k2c, Pla2g6, Plekha3,
Plk1, Pllp, Plpp4, Pm20d2, Pmel, Pnpt1, Pou3f2, Ppcs, Ppm1h, Ppp1r13l, Ppp5c, Prf1, Prkd1, Prkn, Prkra, Prpf19, Prpf3, Prpf31, Prpf6, Prps2, Prpsap2, Psat1, Psma7, Psmc3, Psmc6,
Psmd4, Psme3, Psph, Ptk6, Ptprm, Ptx3, Pycr1, Qprt, Rab11fip2, Rab3il1, Rabac1, Rack1, Rad51, Rad52, Raf1, Ralyl, Rasal3, Rasgrp1, Rassf3, Rb1, Rbbp8, Rbck1, Rbks, Rbm10, Rbpms2,
Rhcg, Rigi, Rilpl2, Riox2, Ripk1, Ripk2, Ripk3, Rnf20, Rnf31, Rnf41, Rnf5, Rnf8, Ropn1l, Rpia, Rpl22, Rprd1a, Rprd1b, Rrm1, Rrm2b, Rtraf, Ruvbl2, Sack1a, Safb2, Samhd1, Sat1,
Sat2, Sav1, Schip1, Sdc1, Sdc3, Sdcbp2, Sec13, Selenok, Sephs1, Septin1, Septin12, Serpinc1, Setx, Sf1, Sfn, Sfrp1, Sh3bp4, Sh3gl1, Sh3glb1, Shkbp1, Sil1, Sir2l1, Siral2, Sirt1, Skp2,
Slbp, Slc2a1, Slc30a2, Slc30a7, Slc31a1, Slc9a1, Slc9b2, Slit2, Slk, Smad6, Smarca4, Smarcb1, Smg9, Smim3, Smurf2, Snrnp200, Snrpa, Snx16, Snx2, Snx33, Snx9, Sod1, Sox10, Spata18, Spg11,
Spopl, Srm, Srrm4, St8sia3, Stac3, Stat5b, Stat6, Stc1, Sting1, Stk10, Stk26, Stk3, Stk4, Stx1a, Sub1, Sult4a1, Sun1, Supv3l1, Taf10, Taf1d, Tarbp2, Tardbp, Tars1, Tasp1, Tat,
Tdo2, Terf1, Tert, Tff3, Tfrc, Tgfbi, Thap1, Thap4, Thap7, Thg1l, Thoc1, Timm8a1, Tk1, Tlnrd1, Tlr1, Tlr3, Tlr4, Tmcc1, Tmem79, Tmem86b, Tmx2, Tnc, Tnf, Tnfaip1, Tnfaip3,
Tnfaip8l1, Tns2, Topbp1, Tpcn1, Tpk1, Tradd, Traf1, Traf2, Traf3, Traf4, Traf5, Traf6, Traip, Trim23, Trim27, Trim29, Trim3, Trim41, Trim6, Trim62, Trim72, Trim8, Triml2, Trip10, Trmt10c,
Trp53, Trp73, Trpa1, Trpv3, Trpv4, Tsn, Ttr, Tuba1a, Tubg1, Twnk, Tyrobp, Ubash3b, Ubqln1, Ubqln2, Ubqln4, Uck2, Ugdh, Ugp2, Unc45a, Usf1, Usp15, Usp4, Uxs1, Vac14, Vdac1,
Vil1, Vim, Vps41, Vps4b, Vps9d1, Wrap53, Wrnip1, Xiap, Xrn2, Ywhab, Ywhae, Ywhag, Ywhah, Ywhaq, Ywhaz, Zbed4, Zbtb48, Zbtb9, Zcchc17, Zdhhc17, Zfp212, Zfp24, Zfp553, Zfyve26, Zhx2,
Znhit6, Zp2

Genes annotated directly: enables, ISO (716):
A2m, Abat, Abcc9, Abcg2, Abcg3, Abi2, Acy1, Acyp2, Adamtsl4, Adarb1, Adh7, Adra1d, Adss1, Aga, Agtrap, Ahi1, Ahnak, Ak3, Akr7a5, Aldh1a1, Aldh2, Aldh9a1, Aldoa, Aldoc, Alox5ap,
Als2cl, Amd1, Amd2, Ampd2, Anks6, Anxa1, Anxa5, Anxa6, Aox1, Apba1, Apln, Aplp2, Apobec3, Apoc2, Aqp11, Aqp4, Arg1, Arhgap4, Armc9, Arrb2, Asmt, Asns, Atad3a, Atxn10, Avpr1b,
B4galt1, Bacc1, Bag6, Baiap2, Banf2, Banp, Bcat1, Bhmt, Bin1, Birc5, Blm, Bmp2, Bmp4, Bnipl, Bst2, Btbd3, C1ra, C1rb, C1s1, C1s2, Cabp1, Cacnb1, Cacnb2, Calca, Camk2b,
Camk2d, Camk2g, Capn3, Card9, Casp1, Casp9, Casr, Cbx3, Cby2, Cchcr1, Ccl3, Ccl4, Ccr2, Cd247, Cd28, Cd300lf, Cd84, Cdc42bpa, Cdc5l, Cdc5lrt8, Cdc5lrt9, Cdh23, Cdyl, Ceacam2, Cenpc1,
Cep290, Cep55, Cep70, Cep83, Cert1, Cfh, Cfhr1, Cfhr4, Cftr, Chmp3, Chmp4b, Chuk, Ckmt1, Clcn5, Clcnka, Clcnkb, Clec7a, Clic6, Clip1, Clk2, Clpp, Cnga2, Cog4, Coil, Col18a1,
Col25a1, Colec11, Cpne1, Creb3, Creb3l1, Creb3l3, Creb5, Crtam, Csl, Csnk2a1, Cspp1, Csprs, Cst3, Ct45a, Ctag2l1, Ctbp2, Ctsb, Cubn, Cxadr, Cxcl5, Daam1, Dag1, Dbi, Dcc, Dctn1,
Dgkh, Dnajb6, Dnm3, Dpyd, Dpys, Dpysl2, Drc12, Dut, Dync1li1, Dynlt1b, Ece1, Eci1, Eef1a1, Eif3j1, Eif3j2, Eno1, Eno3, Entpd1, Entpd2, Esco1, Esrrg, Esyt2, Ets1, Ewsr1, F11,
Fam161a, Fasn, Fate1, Fbxw7, Fcna, Fcnb, Fech, Fgfr1, Fgfr2, Fgfr3, Fgg, Fhit, Fkrp, Flnc, Fmr1, Fnbp1, Ftl1, Fxr2, Fzd1, Fzd2, G6pd2, Gamt, Gapdh, Gapdhrt, Gapdhrt2,
Gas7, Gbp2, Gbp2b, Gbp3, Gbp7, Gchfr, Gfpt1, Ghr, Ghsr, Gimap7, Git1, Gja3, Gja8, Glra1, Glrx3, Glul, Gm7324, Gmcl1, Gnpnat1, Golga2, Got2, Gramd2b, Grb10, Gria1, Gria2,
Gria4, Grik1, Grik3, Grik5, Grip1, Gripap1, Grm5, Grm7, Gsr, Gstm3, Gstm6, Gstz1, H2-D1, H2-K1, H2-L, H2-Q1, H2-Q10, H2-Q2, H2-Q4, H2-Q6, H2-Q7, H2-Q8, H2-T23, Hao2, Hap1,
Has1, Hcfc1, Hdac4, Hdac5, Hdc, Hjurp, Hk1, Hmbox1, Hmgcr, Hmgxb4, Hnrnpa1, Hnrnpa2b1, Hnrnpc, Hnrnph1, Hnrnpk, Homer1, Homer2, Homer3, Hoxa1, Hp, Hscb, Hsd17b10, Hsd17b4, Htr4, Icosl,
Id1, Ide, Ifi207, Ifi27, Ifi27l2a, Ifit3, Ifit3b, Igf1r, Ik, Ikbkb, Ikzf1, Il34, Il6, Impa1, Impdh1, Impdh2, Ins1, Ins2, Insr, Irak1, Irx5, Ist1, Itln1, Itlnb, Itpr1,
Itpr3, Izumo1, Kcne2, Kcnh1, Kcnh2, Kcnip2, Kcnj10, Kcnk12, Kcnk16, Kcnk4, Kcnq1, Kctd1, Kctd12, Kctd17, Kctd21, Kctd5, Kctd7, Kctd9, Kdm5c, Khk, Kif1a, Kifc3, Kir3dl1, Kir3dl2, Kras,
Krtap10-10, Krtap10-21, Krtap10-22, Krtap10-23, Krtap10-24, Krtap10-25, Krtap10-26, Krtap10-27, Krtap10-28, Krtap10-29, Krtap10-30, Krtap10-31, Krtap10-32, Krtap10-33, Krtap10-34, Krtap10-4, Krtap12-1, Krtap12-20, Krtap12-21, Krtap12-22, Krtap5-20, Krtap6-3, Krtap6-5, Krtap9-1, Krtap9-21,
L3mbtl1, L3mbtl3, Lce1a1, Lce1b, Lce1c, Lce1d, Lce1e, Lce1f, Lce1g, Lce1h, Lce1i, Lce1j, Lce1k, Lce1l, Lepr, Lgals1, Lhcgr, Lipc, Lman1, Lmna, Lmnb2, Lmo2, Lrp6, Ly6g5b, Lyz1,
Lyz2, Lyz3, Man2a1, Maob, Map2k6, Map3k11, Mapk8ip1, Mapt, Masp1, Masp2, Mavs, Mbl1, Mcemp1, Mcu, Mecp2, Mefv, Met, Mff, Mfn2, Mgst1, Mid2, Mipol1, Mlkl, Mndal, Morc2a,
Morc2b, Mprip, Mrap, Mrfap1, Muc2, Mybpc3, Myc, Myh10, Myh6, Myh7, Myo6, Myo7a, Myrf, Nab2, Naf1, Ncoa6, Necab2, Nell1, Nfe2, Ngfr, Nherf2, Nkx2-1, Nkx2-5, Nlrp2, Nlrp3,
Nme2, Nmral1, Nos1, Nos2, Noxa1, Npr3, Nr3c2, Nrp2, Nsf, Ntm, Ntsr2, Nudt16, Nup54, Nutf2, Ocm, Ogt, Olr1, Or1d2, P2rx3, P2rx4, Pah, Pak1, Pam, Panx1, Pard3,
Parp1, Paxx, Pbld1, Pbld2, Pcx, Pcyt1b, Pde9a, Pdgfa, Pdgfb, Pdk1, Pdk2, Pdzk1, Pfkp, Pgbd1, Pgf, Phc2, Phf1, Phykpl, Picalm, Pip, Pitx2, Pkm, Plekha4, Plp1, Plvap,
Pml, Pnma5, Pnp, Pnp2, Polq, Pou2f1, Pparg, Ppat, Ppp1r9a, Prc1, Prdx5, Prdx6, Prdx6b, Prkar2a, Prkg1, Prkg2, Prmt5, Proc, Prps1, Prps1l3, Prpsap1, Prrt1, Psmc3ip, Psme2, Pstpip1,
Pten, Ptk2, Ptpn5, Ptpra, Ptprc, Ptprj, Ptpro, Ptpru, Puf60, Pvalb, Pygb, Qdpr, Rad50, Rasef, Rassf1, Rassf5, Rbm45, Rbmx, Rbmxl1, Rbmy, Rbmyf1, Rbmyf6, Rbmyf9, Rcan1, Recql5,
Reg3a, Reg3b, Reg3d, Rhox4g, Rida, Rnasel, Rnf135, Robo1, Ropn1, Rpe, Rps19, Rps6kb1, Rufy1, S100a1, S100a2, Sacs, Sarm1, Scarb1, Scp2, Scube2, Sdf4, Sdsl, Sema4d, Septin3, Septin4,
Septin5, Septin7, Serpina1a, Serpina1b, Serpina1c, Serpina1d, Serpina1e, Sftpc, Sh2b2, Sh3gl3, Sh3glb2, Shank3, Sharpin, Shfl, Shtn1, Siah1a, Siah1b, Sigmar1, Skil, Slamf6, Slamf7, Slc13a5, Slc22a6, Slc26a6, Slc34a1,
Slc4a4, Slc6a1, Slc9a6, Smn1, Smug1, Sncaip, Snx1, Snx8, Soat1, Sorbs2, Sp1, Sp100, Sp4, Spag4, Spata13, Spatc1l, Spop, Spopfm2, Spopfm3, Srgap2, Sri, Srsf11, Ssbp1, Sst, St13,
Stat1, Stat2, Stat4, Steap3, Stil, Stx2, Stxbp1, Sult1a1, Sval2, Svs4, Tab1, Taf5, Tank, Tap2, Tbl1x, Tcerg1, Tcl1, Tcp10a, Tcp10b, Tcp10c, Tdpoz1, Tdpoz2, Tdpoz3, Tdpoz4, Tdpoz5,
Tdpoz8, Tef, Tek, Tfap2a, Tgfb2, Tgm1, Tgm2, Th, Thbs4, Thrb, Tigit, Tjp2, Tle1, Tle5, Tlk2, Tlr2, Tlr8, Tm6sf2, Tmem14c, Tnfrsf10b, Tnfrsf1a, Tnfsf14, Tnip1, Tnk2, Tnnt2,
Tnpo3, Togaram1, Tpd52l1, Tpp2, Tpsab1, Tpsb2, Tra2b, Trhr, Trim12c, Trim21, Trim30a, Trim30c, Trim30d, Trim34a, Trim34b, Trim39, Trim5, Trim50, Trim68, Trim69, Trp53bp2, Trpm4, Trpv2, Tsc22d1, Tstd1,
Ttn, Tysnd1, Uap1, Uba3, Ugt1a7c, Ugt1a8, Ugt1a9, Ulk1, Umps, Unc13a, Usf2, Usp7, Vamp2, Vapa, Vsir, Wasl, Wls, Wtap, Wwox, Xbp1, Xdh, Xrcc4, Zbp1, Zbtb16, Zbtb2,
Zbtb21, Zbtb26, Zc3hav1, Zfp113, Zfp365, Zfp408, Zfp423, Zfp446, Zfp618, Zfp647, Zfyve27, Zkscan3, Zkscan4, Zmat4, Zp3, Zrsr2

Genes annotated directly: enables, ISS; IEA; ISO (57):
- Acadsb (acyl-Coenzyme A dehydrogenase, short/branched chain)
- Acadvl (acyl-Coenzyme A dehydrogenase, very long chain)
- Agr2 (anterior gradient 2)
- Aldh7a1 (aldehyde dehydrogenase family 7, member A1)
- Apoe (apolipoprotein E)
- Atl1 (atlastin GTPase 1)
- Atl3 (atlastin GTPase 3)
- Casq1 (calsequestrin 1)
- Ccdc61 (coiled-coil domain containing 61)
- Ceacam16 (CEA cell adhesion molecule 16)
- Cep85 (centrosomal protein 85)
- Cldn16 (claudin 16)
- Cybrd1 (cytochrome b reductase 1)
- Dgkd (diacylglycerol kinase, delta)
- Fam98b (family with sequence similarity 98, member B)
- Fbp1 (fructose bisphosphatase 1)
- Gad1 (glutamate decarboxylase 1)
- Gfod1 (glucose-fructose oxidoreductase domain containing 1)
- Gopc (golgi associated PDZ and coiled-coil motif containing)
- Gpx3 (glutathione peroxidase 3)
- Hacl1 (2-hydroxyacyl-CoA lyase 1)
- Hadh (hydroxyacyl-Coenzyme A dehydrogenase)
- Hmgcs2 (3-hydroxy-3-methylglutaryl-Coenzyme A synthase 2)
- Hnrnpu (heterogeneous nuclear ribonucleoprotein U)
- Hpca (hippocalcin)
- Hsf1 (heat shock factor 1)
- Hspb1 (heat shock protein family B (small) member 1)
- Ier5 (immediate early response 5)
- Ifi35 (interferon-induced protein 35)
- Ifih1 (interferon induced with helicase C domain 1)
- Kcnk13 (potassium channel, subfamily K, member 13)
- Lnpk (lunapark, ER junction formation factor)
- Mgst2 (microsomal glutathione S-transferase 2)
- Mmaa (methylmalonic aciduria (cobalamin deficiency) type A)
- Mmut (methylmalonyl-Coenzyme A mutase)
- Mul1 (mitochondrial ubiquitin ligase activator of NFKB 1)
- Nop53 (NOP53 ribosome biogenesis factor)
- Nt5c2 (5'-nucleotidase, cytosolic II)
- Nudt21 (nudix hydrolase 21)
- Oat (ornithine aminotransferase)
- Padi6 (peptidyl arginine deiminase, type VI)
- Ppcdc (phosphopantothenoylcysteine decarboxylase)
- Prmt8 (protein arginine N-methyltransferase 8)
- Rab11fip3 (RAB11 family interacting protein 3 (class II))
- Scube3 (signal peptide, CUB domain, EGF-like 3)
- Slc16a2 (solute carrier family 16 (monocarboxylic acid transporters), member 2)
- Slc16a7 (solute carrier family 16 (monocarboxylic acid transporters), member 7)
- Slc25a12 (solute carrier family 25 (mitochondrial carrier, Aralar), member 12)
- Slc25a13 (solute carrier family 25 (mitochondrial carrier, adenine nucleotide translocator), member 13)
- Sox13 (SRY (sex determining region Y)-box 13)
- Srpx2 (sushi-repeat-containing protein, X-linked 2)
- Tlr6 (toll-like receptor 6)
- Tmem115 (transmembrane protein 115)
- Tnfsf10 (tumor necrosis factor (ligand) superfamily, member 10)
- Tpcn2 (two pore segment channel 2)
- Upp1 (uridine phosphorylase 1)
- Upp2 (uridine phosphorylase 2)

Genes annotated directly: enables, ISO; IEA (99):
Abcd3, Acadm, Acat1, Acot12, Adsl, Als2, Amotl1, Angpt1, Angptl4, Aoc3, Ascl1, Aspa, Banf1, Cad, Cebpe, Cnksr2, Col23a1, Cpox, Cpt1a, Crp, Cryaa, Ctsc, Ctsh, Dhps, Dnm1l,
Dpp4, Drd2, Dync1li2, Dynll1, Dynll2, Eno2, Faah, Gabrr1, Gch1, Grid1, Grid2, Grik2, Grpel1, Gss, Gucy2e, Gucy2f, Hes1, Hpgd, Htt, Jun, Lactb, Lcn2, Ldha, Ldhb, Maf,
Mafb, Mat1a, Max, Mbl2, Mdh2, Mfn1, Mns1, Mpst, Myh9, Nod1, Npm2, Ntsr1, Nup58, Optn, Otc, Oxct1, P2rx1, P2rx2, P2rx5, Pafah1b2, Pde2a, Pfkfb1, Pfkl, Pln, Prag1,
Pygl, Reg1, Rnf4, Rxra, S100b, Sdc2, Sdc4, Sdcbp, Sgta, Sgtb, Shmt1, Shmt2, Slc16a1, Slc22a1, Slc26a5, Slc4a8, Slc8b1, Sod2, Sord, Syt1, Tamalin, Tgfb1, Vegfa, Vtn

Genes annotated directly: enables, ISS; ISO (26):
- Atxn3 (ataxin 3)
- Ceacam1 (CEA cell adhesion molecule 1)
- Cldn10 (claudin 10)
- Cldn11 (claudin 11)
- Cldn19 (claudin 19)
- Cs (citrate synthase)
- Ddi2 (DNA-damage inducible protein 2)
- Defb1 (defensin beta 1)
- Dhrs4 (dehydrogenase/reductase 4)
- Gphn (gephyrin)
- Hlcs (holocarboxylase synthetase (biotin- [propriony-Coenzyme A-carboxylase (ATP-hydrolysing)] ligase))
- Nlgn1 (neuroligin 1)
- Opn1mw (opsin 1 (cone pigments), medium-wave-sensitive (color blindness, deutan))
- Pick1 (protein interacting with C kinase 1)
- Ppfibp2 (PTPRF interacting protein, binding protein 2 (liprin beta 2))
- Prmt1 (protein arginine N-methyltransferase 1)
- Ptprg (protein tyrosine phosphatase receptor type G)
- Rbpms (RNA binding protein gene with multiple splicing)
- Renbp (renin binding protein)
- Robo2 (roundabout guidance receptor 2)
- Scube1 (signal peptide, CUB domain, EGF-like 1)
- Slc9a3 (solute carrier family 9 (sodium/hydrogen exchanger), member 3)
- Tgfb3 (transforming growth factor, beta 3)
- Tpm1 (tropomyosin 1, alpha)
- Tpm4 (tropomyosin 4)
- Vwf (Von Willebrand factor)

Genes annotated directly: enables, IEA (8):
- Bccip (BRCA2 and CDKN1A interacting protein)
- Khdc1c (KH domain containing 1C)
- Heyl (hairy/enhancer-of-split related with YRPW motif-like)
- Zfp182 (zinc finger protein 182)
- Zkscan1 (zinc finger with KRAB and SCAN domains 1)
- Tmem38b (transmembrane protein 38B)
- Mzf1 (myeloid zinc finger 1)
- Cep57 (centrosomal protein 57)

Genes annotated directly: enables, ISS; ISO; IEA (9):
Dpysl3, Ivd, Mvk, Plcb1, Shank1, Ski, Slc6a4, Tpm2, Txnrd1

Genes annotated directly: enables, ISS (17):
Atp5if1, Ceacam5, Cldn12, Cldn14, Cldn15, Cldn17, Cldn18, Cldn22, Cldn23, Cldn4, Cldn5, Cldn6, Cldn7, Cldn8, Cldn9, Sdk1, Trpm5

Shown not to apply (1):
- Ly6g5b : enables, IDA PMID:17008713
